Gene list: abnormal respiratory motile cilium physiology
Species: Homo sapiens
Database: Harmonizome dataset HPO Gene-Disease Associations
Description: Any functional anomaly of the respiratory motile cilia. (Human Phenotype Ontology, HP_0012261)
Link: http://compbio.charite.de/hpoweb/showterm?id=HP:0012261
Set type: phenotype
Association: gene-phenotype associations by mapping disease genes to disease phenotypes
Measurement: association by data aggregation

Genes (19):
CCDC39, CFAP298, DNAAF11, DNAAF19, DNAAF3, DNAAF4, DNAAF5, DNAH11, DNAI1, DNAL1, DRC2, HYDIN, NME8, ODAD1, ODAD2, RSPH4A, RSPH9, SPAG1, ZMYND10
